Structure: ventricular myocardium
Species: Danio rerio
Database: Alliance of Genome Resources curated wild-type expression
Description: Muscular layer of the cardiac ventricle composed of a compact myocardial layer surrounding the trabecular layer.
Identifier: ZFA:0005061
Parent terms: is a anatomical entity; is a portion of tissue; part of cardiac ventricle; part of myocardium
Child terms with annotated genes: trabecular layer of ventricle (5); compact layer of ventricle (1)
Aspect: zebrafish anatomy

Genes expressed here (18):
- itgav (integrin subunit alpha V): (Larval:Protruding-mouth, RNA in situ) PMID:17626277; (Pharyngula:Prim-5, RNA in situ) PMID:17626277
- crip2 (cysteine rich protein 2): (Pharyngula:Prim-25, RNA in situ) PMID:18292601
- add3a (adducin 3 (gamma) a): (Hatching:Long-pec, RNA in situ) PMID:20460367
- itgb3b (integrin subunit beta 3b): (Pharyngula:Prim-5, RNA in situ) PMID:17626277; (Larval:Protruding-mouth, RNA in situ) PMID:17626277
- myl7 (myosin, light chain 7, regulatory): (Pharyngula:Prim-25, RNA in situ) PMID:30801852; (Hatching:Long-pec, RNA in situ) PMID:17311471; 11 more
- hspb12 (heat shock protein, alpha-crystallin-related, b12): (Hatching:Long-pec, RNA in situ) PMID:23850773
- hspb7 (heat shock protein family B (small) member 7): (Hatching:Long-pec, RNA in situ) PMID:23850773
- nppa (natriuretic peptide A): (Hatching:Long-pec, RNA in situ) PMID:17311471; (Hatching:Long-pec, RNA in situ) PMID:30801852; 5 more
- nrp2b (neuropilin 2b): (Adult, RNA in situ) PMID:31167777
- cdh2 (cadherin 2, type 1, N-cadherin (neuronal)): (Larval:Protruding-mouth, RNA in situ) PMID:16719917
- hspa5 (heat shock protein family A (Hsp70) member 5): (Hatching:Long-pec, immunohistochemistry) PMID:23376035
- pkd2 (polycystic kidney disease 2): (Hatching:Long-pec, immunohistochemistry) PMID:23376035
- bmp10l (bone morphogenetic protein 10, like): (Hatching:Long-pec, RNA in situ) PMID:23863480
- plcg1 (phospholipase C, gamma 1): (Larval:Protruding-mouth, immunohistochemistry) PMID:15998812
- cemip2 (cell migration inducing hyaluronidase 2): (Hatching:Long-pec, RNA in situ) PMID:21896629
- tbx2b (T-box transcription factor 2b): (Hatching:Long-pec, RNA in situ) PMID:18347092
- myh7 (myosin heavy chain 7): (Hatching:Pec-fin, RNA in situ) PMID:29400650; (Larval:Protruding-mouth, RNA in situ) PMID:29400650; 9 more
- bmp4 (bone morphogenetic protein 4): (Hatching:Long-pec, RNA in situ) PMID:21338598; (Hatching:Long-pec, RNA in situ) PMID:18347092

Further genes annotated to more specific terms (4):
- gja5a (gap junction protein, alpha 5a)
- irx1a (iroquois homeobox 1a)
- tcf21 (transcription factor 21)
- tnni1b (troponin I type 1b (skeletal, slow))
